Organism: Homo sapiens
Source: Harmonizome dataset HMDB Metabolites of Enzymes
Set type: metabolite
Association: protein-metabolite associations by manual literature curation
Measurement: association by literature curation

Genes (34):
- APOA1 (apolipoprotein A1)
- APOA4 (apolipoprotein A4)
- APOA5 (apolipoprotein A5)
- APOB (apolipoprotein B)
- APOC3 (apolipoprotein C3)
- APOE (apolipoprotein E)
- CD36 (CD36 molecule (CD36 blood group))
- CEL (carboxyl ester lipase)
- CES1 (carboxylesterase 1)
- CETP (cholesteryl ester transfer protein)
- CPT1A (carnitine palmitoyltransferase 1A)
- CPT1B (carnitine palmitoyltransferase 1B)
- CPT2 (carnitine palmitoyltransferase 2)
- DGAT1 (diacylglycerol O-acyltransferase 1)
- DGAT2 (diacylglycerol O-acyltransferase 2)
- LIPA (lipase A, lysosomal acid type)
- LIPC (lipase C, hepatic type)
- LIPE (lipase E, hormone sensitive type)
- LIPF (lipase F, gastric type)
- LIPG (lipase G, endothelial type)
- LPL (lipoprotein lipase)
- MGLL (monoglyceride lipase)
- MOGAT1 (monoacylglycerol O-acyltransferase 1)
- MOGAT2 (monoacylglycerol O-acyltransferase 2)
- MOGAT3 (monoacylglycerol O-acyltransferase 3)
- MTTP (microsomal triglyceride transfer protein)
- P4HB (prolyl 4-hydroxylase subunit beta)
- PLB1 (phospholipase B1)
- PNLIP (pancreatic lipase)
- PNLIPRP1 (pancreatic lipase related protein 1)
- PNLIPRP2 (pancreatic lipase related protein 2 (gene/pseudogene))
- PNPLA3 (patatin like domain 3, 1-acylglycerol-3-phosphate O-acyltransferase)
- PNPLA4 (patatin like domain 4, phospholipase and triacylglycerol lipase)
- SLC27A1 (solute carrier family 27 member 1)

Gene set: TG(18:2(9Z,12Z)/22:2(13Z,16Z)/20:5(5Z,8Z,11Z,14Z,17Z))
Link: http://www.hmdb.ca/metabolites/HMDB52707
